GO term: exogenous lipid antigen binding
Species: Canis lupus familiaris
Database: Gene Ontology annotations
Description: Binding to an exogenous lipid antigen (examples include microbial lipids and glycolipids).
Identifier: GO:0030884
Parent terms: is a lipid antigen binding
Aspect: molecular function
Evidence codes: IBA biological aspect of ancestor; IEA electronic annotation

Genes annotated directly (3):
- CD1B (CD1b molecule): enables, IEA
- CD1A8 (CD1a8 protein): enables, IEA
- CD1D (CD1d molecule): enables, IBA; IEA
